EIF5
Homo sapiens, miEAA, NPInter precursor

microRNAs (5):
- hsa-mir-107
- hsa-mir-181c
- hsa-mir-181d
- hsa-mir-194-2
- hsa-mir-32
